Organism: Homo sapiens
Source: Rat Genome Database disease ontology annotations
Evidence codes: IAGP association of genotype and phenotype; IEP expression pattern

Genes annotated directly (2):
- CYB5A (cytochrome b5 type A): IAGP PMID:18343696; IEP PMID:7451647
- CYB5R3 (cytochrome b5 reductase 3): IAGP from ClinVar; IAGP from ClinVar PMID:11159544

Disease: Congenital Methemoglobinemia
Identifier: DOID:9005309
Synonyms: hereditary methemoglobinemia
Parent terms: is a methemoglobinemia
